perphenazine
Homo sapiens, DSigDB

Evidence: ChEMBL activity

Targets (9):
- MTOR (mechanistic target of rapamycin kinase): Potency 7362.1 nM
- DRD1 (dopamine receptor D1): Potency 794.3 nM
- THPO (thrombopoietin): Potency 15848.9 nM
- CYP2D6 (cytochrome P450 family 2 subfamily D member 6 (gene/pseudogene)): Potency 199.5 nM; Potency 31.6 nM; AC50 31.62 nM
- CBX1 (chromobox 1): Potency 31622.8 nM
- CYP1A2 (cytochrome P450 family 1 subfamily A member 2): AC50 316.23 nM
- TP53 (tumor protein p53): Potency 15848.9 nM; Potency 10000.0 nM
- MPHOSPH8 (M-phase phosphoprotein 8): Potency 28183.8 nM
- UBE2N (ubiquitin conjugating enzyme E2 N): IC50 16156.0 nM; IC50 13424.0 nM
